Gene group: Chymotrypsin like elastases (CELA)
Species: Homo sapiens
Database: HGNC gene groups
Description: References: PMID:27459204.
Identifier: HGNC group 1837

Members (5):
- CELA2B (chymotrypsin like elastase 2B)
- CELA3A (chymotrypsin like elastase 3A)
- CELA2A (chymotrypsin like elastase 2A)
- CELA1 (chymotrypsin like elastase 1)
- CELA3B (chymotrypsin like elastase 3B)
